# Natural killer (NK) cells, Blood

Organism: Sus scrofa
Source: singleCellBase
Tissue: Blood

Markers, PMID 30564855 (10):
CCL5 GNLY GZMA GZMB KLRB1 KLRD1 KLRK1 NCR1 NKG7 PRF1

Papers: The genomic organization and expression pattern of the low-affinity Fc gamma receptors (FcgammaR) in the G_ttingen minipig
